# fibula

Organism: Mus musculus
Source: Alliance of Genome Resources curated wild-type expression
Aspect: anatomical structure

Genes expressed here (302):
- 2310057M21Rik: (TS23, RNA in situ) PMID:21267068
- A530013C23Rik: (TS23, RNA in situ) PMID:21267068
- Abl2: (TS23, RNA in situ) PMID:21267068
- Abtb2: (TS23, RNA in situ) PMID:21267068
- Acot6: (TS23, RNA in situ) PMID:21267068
- Acsbg1: (TS23, RNA in situ) PMID:21267068
- Actrt2: (TS23, RNA in situ) PMID:21267068
- Adam12: (TS23, RNA in situ) PMID:21267068
- Adamts12: (TS23, RNA in situ) PMID:21267068
- Adrm1: (TS23, RNA in situ) PMID:21267068
- Ank: (TS23, RNA in situ) PMID:12056852
- Aoc1l3: (TS23, RNA in situ) PMID:21267068
- Apba2: (TS23, RNA in situ) PMID:21267068
- Apc2: (TS23, RNA in situ) PMID:21267068
- Arhgap27: (TS23, RNA in situ) PMID:21267068
- Ascl2: (TS23, RNA in situ) PMID:21267068
- Aspn: (TS23, RNA in situ) PMID:11152695
- Atp6v0a2: (TS23, RNA in situ) PMID:21267068
- Bacc1: (TS23, RNA in situ) PMID:21267068
- BC039771: (TS23, RNA in situ) PMID:21267068
- Bcl9l: (TS23, RNA in situ) PMID:21267068
- Bhlhb9 (basic helix-loop-helix domain containing, class B9): (TS23, RNA in situ) PMID:21267068
- Bmp5: (TS23, RNA in situ) PMID:21267068
- Brpf3: (TS23, RNA in situ) PMID:21267068
- C1qtnf7: (TS23, RNA in situ) PMID:21267068
- Cadps2: (TS23, RNA in situ) PMID:21267068
- Caly: (TS23, RNA in situ) PMID:21267068
- Ccl27a: (TS23, RNA in situ) PMID:21267068
- Ccl27al: (TS23, RNA in situ) PMID:21267068
- Ccn2: (TS23, RNA in situ) PMID:21267068
- Ccn4: (TS23, RNA in situ) PMID:21267068
- Cd200: (TS23, RNA in situ) PMID:21267068
- Cd248: (TS23, RNA in situ) PMID:21267068
- Cd36: (TS23, RNA in situ) PMID:21267068
- Cd44: (TS23, RNA in situ) PMID:21267068
- Cd59a: (TS23, RNA in situ) PMID:21267068
- Cdh13: (TS23, RNA in situ) PMID:21267068
- Cdkl4: (TS23, RNA in situ) PMID:21267068
- Cdkn3: (TS23, RNA in situ) PMID:21267068
- Cebpz: (TS23, RNA in situ) PMID:21267068
- Cenps: (TS23, RNA in situ) PMID:21267068
- Ces1g: (TS23, RNA in situ) PMID:21267068
- Cfap119: (TS23, RNA in situ) PMID:21267068
- Cfh: (TS23, RNA in situ) PMID:21267068
- Chad: (TS23, RNA in situ) PMID:21267068
- Cit: (TS23, RNA in situ) PMID:21267068
- Clca3a1: (TS23, RNA in situ) PMID:21267068
- Clmb: (TS23, RNA in situ) PMID:21267068
- Col10a1: (TS23, RNA in situ) PMID:21267068
- Col11a1: (TS23, RNA in situ) PMID:21267068
- Col19a1: (TS23, RNA in situ) PMID:21267068
- Col1a1: (TS24, immunohistochemistry) PMID:34893625; (TS26, immunohistochemistry) PMID:20025746
- Col1a2: (TS24, immunohistochemistry) PMID:34893625
- Col27a1: (TS23, RNA in situ) PMID:21267068
- Col4a6: (TS23, RNA in situ) PMID:21267068
- Col9a1: (TS23, RNA in situ) PMID:21267068
- Colec12: (TS23, RNA in situ) PMID:21267068
- Commd9: (TS23, RNA in situ) PMID:21267068
- Copb1: (TS23, RNA in situ) PMID:21267068
- Cops7b: (TS23, RNA in situ) PMID:21267068
- Cpm: (TS23, RNA in situ) PMID:21267068
- Creb3l1: (TS23, RNA in situ) PMID:21267068
- Creld2: (TS23, RNA in situ) PMID:21267068
- Crispld1: (TS23, RNA in situ) PMID:21267068
- Cspg4: (TS23, RNA in situ) PMID:21267068
- Cthrc1: (TS23, RNA in situ) PMID:21267068
- Cul7: (TS23, RNA in situ) PMID:21267068
- Cyfip2: (TS23, RNA in situ) PMID:21267068
- Cytl1: (TS23, RNA in situ) PMID:21267068
- Daam2: (TS23, RNA in situ) PMID:21267068
- Dad1: (TS23, RNA in situ) PMID:21267068
- Dcbld1: (TS23, RNA in situ) PMID:21267068
- Dct: (TS23, RNA in situ) PMID:21267068
- Deaf1: (TS23, RNA in situ) PMID:21267068
- Dkk1: (TS23, RNA in situ) PMID:21267068
- Dnajc18: (TS23, RNA in situ) PMID:21267068
- E130006D01Rik: (TS23, RNA in situ) PMID:21267068
- E330013P04Rik: (TS23, RNA in situ) PMID:21267068
- Ebi3: (TS23, RNA in situ) PMID:21267068
- Ehd4: (TS23, RNA in situ) PMID:21267068
- Eln: (TS23, RNA in situ) PMID:21267068
- Emp3: (TS23, RNA in situ) PMID:21267068
- Entpd3 (ectonucleoside triphosphate diphosphohydrolase 3): (TS23, RNA in situ) PMID:21267068
- Epb41l2: (TS23, RNA in situ) PMID:21267068
- Epyc: (TS23, RNA in situ) PMID:21267068
- Esr1: (TS26, immunohistochemistry) PMID:18513276; (TS23, immunohistochemistry) PMID:18513276; 1 more
- Ets2: (TS23, RNA in situ) PMID:21267068
- Extl1: (TS23, RNA in situ) PMID:21267068
- Fam163b: (TS23, RNA in situ) PMID:21267068
- Fam167a: (TS23, RNA in situ) PMID:21267068
- Fam91a1: (TS23, RNA in situ) PMID:21267068
- Fancc: (TS24, RNA in situ) PMID:8789444; (TS27, RNA in situ) PMID:8789444
- Fcgrt: (TS23, RNA in situ) PMID:21267068
- Fgfrl1 (fibroblast growth factor receptor-like 1): (TS23, RNA in situ) PMID:21267068
- Fkbp9: (TS23, RNA in situ) PMID:21267068
- Fmod: (TS23, RNA in situ) PMID:21267068
- Foxp1: (TS23, RNA in situ) PMID:21267068
- Frmd8: (TS23, RNA in situ) PMID:21267068
- Fry: (TS23, RNA in situ) PMID:21267068
- Fsd2: (TS23, RNA in situ) PMID:21267068
- Fzd9: (TS23, RNA in situ) PMID:21267068
- Fzr1: (TS23, RNA in situ) PMID:21267068
- Gli1: (TS23, RNA in situ) PMID:21267068
- Gpa33: (TS23, RNA in situ) PMID:21267068
- Gpc1: (TS23, RNA in situ) PMID:21267068
- Gpr19: (TS23, RNA in situ) PMID:21267068
- Gprin1: (TS23, RNA in situ) PMID:21267068
- Grm4: (TS23, RNA in situ) PMID:21267068
- Gucy1a1: (TS23, RNA in situ) PMID:21267068
- Gxylt2: (TS23, RNA in situ) PMID:21267068
- H2-T22: (TS23, RNA in situ) PMID:21267068
- Haus4: (TS23, RNA in situ) PMID:21267068
- Hck: (TS23, RNA in situ) PMID:21267068
- Hhip: (TS23, RNA in situ) PMID:21267068
- Hip1r: (TS23, RNA in situ) PMID:21267068
- Hmga2: (TS23, RNA in situ) PMID:21267068
- Hs3st1: (TS23, RNA in situ) PMID:21267068
- Ibsp: (TS23, RNA in situ) PMID:21267068
- Ifi205: (TS23, RNA in situ) PMID:21267068
- Ihh: (TS23, RNA in situ) PMID:21267068
- Il17rc: (TS23, RNA in situ) PMID:21267068
- Ing4: (TS23, RNA in situ) PMID:21267068
- Irx5: (TS23, RNA in situ) PMID:21267068
- Itga10: (TS23, RNA in situ) PMID:21267068
- Itpr3: (TS23, RNA in situ) PMID:21267068
- Kcnmb1 (potassium large conductance calcium-activated channel, subfamily M, beta member 1): (TS23, RNA in situ) PMID:21267068
- Kdelr2: (TS23, RNA in situ) PMID:21267068
- Kif5a: (TS23, RNA in situ) PMID:21267068
- Klf4: (TS23, RNA in situ) PMID:21267068
- Klf9: (TS23, RNA in situ) PMID:21267068
- Klk7: (TS23, RNA in situ) PMID:21267068
- Krt27: (TS23, RNA in situ) PMID:21267068
- Lars1 (leucyl-tRNA synthetase 1): (TS23, RNA in situ) PMID:21267068
- Lhx4: (TS23, RNA in situ) PMID:21267068
- Lpar4: (TS23, RNA in situ) PMID:21267068
- Ltv1: (TS23, RNA in situ) PMID:21267068
- Ly86: (TS23, RNA in situ) PMID:21267068
- Lyz3: (TS23, RNA in situ) PMID:21267068
- Magi1: (TS23, RNA in situ) PMID:21267068
- Magi3: (TS23, RNA in situ) PMID:21267068
- Mapk8ip2: (TS23, RNA in situ) PMID:21267068
- Marchf2: (TS23, RNA in situ) PMID:21267068
- Matn1: (TS23, RNA in situ) PMID:21267068
- Mcf2: (TS23, RNA in situ) PMID:21267068
- Mdfi: (TS23, RNA in situ) PMID:21267068
- Metrnl: (TS23, RNA in situ) PMID:21267068
- Mettl22: (TS23, RNA in situ) PMID:21267068
- Mia: (TS23, RNA in situ) PMID:21267068
- Mir140: (TS23, RNA in situ) PMID:21267068
- Mir218-1: (TS23, RNA in situ) PMID:21267068
- Mir218-2 (microRNA 218-2): (TS23, RNA in situ) PMID:21267068
- Mir292: (TS23, RNA in situ) PMID:21267068
- Mir300: (TS23, RNA in situ) PMID:21267068
- Mir320: (TS23, RNA in situ) PMID:21267068
- Mir326 (microRNA 326): (TS23, RNA in situ) PMID:21267068
- Mir331: (TS23, RNA in situ) PMID:21267068
- Mir34b: (TS23, RNA in situ) PMID:21267068
- Mir34c: (TS23, RNA in situ) PMID:21267068
- Mir350: (TS23, RNA in situ) PMID:21267068
- Mir375: (TS23, RNA in situ) PMID:21267068
- Mir470 (microRNA 470): (TS23, RNA in situ) PMID:21267068
- Mir484: (TS23, RNA in situ) PMID:21267068
- Mir493: (TS23, RNA in situ) PMID:21267068
- Mir497: (TS23, RNA in situ) PMID:21267068
- Mir499: (TS23, RNA in situ) PMID:21267068
- Mir501: (TS23, RNA in situ) PMID:21267068
- Mir503: (TS23, RNA in situ) PMID:21267068
- Mir505: (TS23, RNA in situ) PMID:21267068
- Mir509 (microRNA 509): (TS23, RNA in situ) PMID:21267068
- Mir511: (TS23, RNA in situ) PMID:21267068
- Mir532: (TS23, RNA in situ) PMID:21267068
- Mir540: (TS23, RNA in situ) PMID:21267068
- Mir615: (TS23, RNA in situ) PMID:21267068
- Mir668: (TS23, RNA in situ) PMID:21267068
- Mir671: (TS23, RNA in situ) PMID:21267068
- Mir676: (TS23, RNA in situ) PMID:21267068
- Mir697: (TS23, RNA in situ) PMID:21267068
- Mir700: (TS23, RNA in situ) PMID:21267068
- Mir721: (TS23, RNA in situ) PMID:21267068
- Mir763: (TS23, RNA in situ) PMID:21267068
- Mir770: (TS23, RNA in situ) PMID:21267068
- Mir93: (TS23, RNA in situ) PMID:21267068
- Mmp11: (TS24, RNA in situ) PMID:7743938
- Mospd2: (TS23, RNA in situ) PMID:21267068
- Msrb3: (TS23, RNA in situ) PMID:21267068
- mt-Co2: (TS25, immunohistochemistry) PMID:25321476
- Mvk: (TS23, RNA in situ) PMID:21267068
- Nans: (TS23, RNA in situ) PMID:21267068
- Ndufb11b: (TS23, RNA in situ) PMID:21267068
- Ndufv2: (TS23, RNA in situ) PMID:21267068
- Nexmif: (TS23, RNA in situ) PMID:21267068
- Noa1: (TS23, RNA in situ) PMID:21267068
- Nom1: (TS23, RNA in situ) PMID:21267068
- Npr2: (TS23, RNA in situ) PMID:21267068
- Nrf1: (TS23, RNA in situ) PMID:21267068
- Oas1a: (TS23, RNA in situ) PMID:21267068
- P3h1: (TS23, RNA in situ) PMID:21267068
- P4ha3 (procollagen-proline, 2-oxoglutarate 4-dioxygenase (proline 4-hydroxylase), alpha polypeptide III): (TS23, RNA in situ) PMID:21267068
- Papss2: (TS23, RNA in situ) PMID:21267068
- Pcdhb10: (TS23, RNA in situ) PMID:21267068
- Pcdhga12: (TS23, RNA in situ) PMID:21267068
- Pcp4: (TS23, RNA in situ) PMID:21267068
- Pcsk6: (TS23, RNA in situ) PMID:21267068
- Pdc: (TS23, RNA in situ) PMID:21267068
- Pdx1: (TS23, RNA in situ) PMID:21267068
- Pdzrn4: (TS23, RNA in situ) PMID:21267068
- Pebp4: (TS23, RNA in situ) PMID:21267068
- Peli2 (pellino 2): (TS23, RNA in situ) PMID:21267068
- Pfkfb3: (TS23, RNA in situ) PMID:21267068
- Phospho1: (TS23, RNA in situ) PMID:21267068
- Pik3c3: (TS23, RNA in situ) PMID:21267068
- Plcd1: (TS23, RNA in situ) PMID:21267068
- Plcg2: (TS23, RNA in situ) PMID:21267068
- Plekhb1: (TS23, RNA in situ) PMID:21267068
- Pop4: (TS23, RNA in situ) PMID:21267068
- Pop5: (TS23, RNA in situ) PMID:21267068
- Ppfibp2: (TS23, RNA in situ) PMID:21267068
- Prob1: (TS23, RNA in situ) PMID:21267068
- Ptch1 (patched 1): (TS23, RNA in situ) PMID:21267068
- Pth1r: (TS23, RNA in situ) PMID:21267068
- Ptprv (protein tyrosine phosphatase receptor type V): (TS23, RNA in situ) PMID:21267068; (TS24, knock-in reporter) PMID:15042706
- Rab11fip4: (TS23, RNA in situ) PMID:21267068
- Ramp1: (TS23, RNA in situ) PMID:21267068
- Rap1gap: (TS23, RNA in situ) PMID:21267068
- Rarg: (TS23, RNA in situ) PMID:21267068
- Rbp4: (TS26, RNA in situ) PMID:23224267; (TS24, RNA in situ) PMID:23224267
- Reg4 (regenerating islet-derived family, member 4): (TS23, RNA in situ) PMID:21267068
- Rflna: (TS23, RNA in situ) PMID:21267068
- Rhbdl2: (TS23, RNA in situ) PMID:21267068
- Riox1: (TS26, RNA in situ) PMID:19927124
- Rit1: (TS23, RNA in situ) PMID:21267068
- Rsph1: (TS23, RNA in situ) PMID:21267068
- Rspry1: (TS26, immunohistochemistry) PMID:26365341
- Runx1: (TS23, RNA in situ) PMID:21267068
- Runx2: (TS23, RNA in situ) PMID:21267068
- Runx3: (TS23, RNA in situ) PMID:21267068
- Satb2: (TS23, RNA in situ) PMID:21267068
- Scn5a: (TS23, RNA in situ) PMID:21267068
- Scube2: (TS24, RNA in situ) PMID:21822616
- Shc2 (SHC (Src homology 2 domain containing) transforming protein 2): (TS23, RNA in situ) PMID:21267068
- Shc4: (TS25, immunohistochemistry) PMID:21117147
- Skint4: (TS23, RNA in situ) PMID:21267068
- Slc22a6: (TS23, RNA in situ) PMID:21267068
- Slc26a2: (TS23, RNA in situ) PMID:21267068
- Slc36a2: (TS23, RNA in situ) PMID:21267068
- Slc39a14: (TS23, RNA in situ) PMID:21267068
- Slc44a1: (TS23, RNA in situ) PMID:21267068
- Slc8a3: (TS23, RNA in situ) PMID:21267068
- Slc9a2 (solute carrier family 9 (sodium/hydrogen exchanger), member 2): (TS23, RNA in situ) PMID:21267068
- Smim14 (small integral membrane protein 14): (TS23, RNA in situ) PMID:21267068
- Smpd3: (TS23, RNA in situ) PMID:21267068
- Sohlh1: (TS23, RNA in situ) PMID:21267068
- Spmip6: (TS23, RNA in situ) PMID:21267068
- Ss18l2: (TS23, RNA in situ) PMID:21267068
- Ssr1: (TS23, RNA in situ) PMID:21267068
- Stard3nl: (TS23, RNA in situ) PMID:21267068
- Stk32b: (TS23, RNA in situ) PMID:21267068
- Stk35: (TS23, RNA in situ) PMID:21267068
- Stk36: (TS23, RNA in situ) PMID:21267068
- Stmn3: (TS23, RNA in situ) PMID:21267068
- Stx11: (TS23, RNA in situ) PMID:21267068
- Stxbp6: (TS23, RNA in situ) PMID:21267068
- Sult1c2: (TS23, RNA in situ) PMID:21267068
- Suz12: (TS23, RNA in situ) PMID:21267068
- Synpo: (TS23, RNA in situ) PMID:21267068
- Tbcc: (TS23, RNA in situ) PMID:21267068
- Tcam1: (TS23, RNA in situ) PMID:21267068
- Tent5a: (TS23, RNA in situ) PMID:21267068
- Tex48: (TS23, RNA in situ) PMID:21267068
- Tgfbi: (TS23, RNA in situ) PMID:21267068
- Thy1: (TS23, RNA in situ) PMID:21267068
- Tmc1: (TS23, RNA in situ) PMID:21267068
- Tmc3: (TS23, RNA in situ) PMID:21267068
- Tmc5: (TS23, RNA in situ) PMID:21267068
- Tmem119: (TS26, immunohistochemistry) PMID:20025746; (TS23, RNA in situ) PMID:21267068
- Tmem132d: (TS23, RNA in situ) PMID:21267068
- Tmem50b: (TS23, RNA in situ) PMID:21267068
- Tmem97: (TS23, RNA in situ) PMID:21267068
- Tmsb15l: (TS23, RNA in situ) PMID:21267068
- Tnc: (TS23, RNA in situ) PMID:21267068
- Tnfaip1: (TS23, RNA in situ) PMID:21267068
- Tnfsf4: (TS23, RNA in situ) PMID:21267068
- Tppp3: (TS23, RNA in situ) PMID:21267068
- Trnp1: (TS23, RNA in situ) PMID:21267068
- Trpv4: (TS23, RNA in situ) PMID:21267068
- Tsga10ip: (TS23, RNA in situ) PMID:21267068
- Ttc16 (tetratricopeptide repeat domain 16): (TS23, RNA in situ) PMID:21267068
- Tut7: (TS23, RNA in situ) PMID:21267068
- U2af1: (TS23, RNA in situ) PMID:21267068
- Ubxn10 (UBX domain protein 10): (TS23, RNA in situ) PMID:21267068
- Unc5a: (TS23, RNA in situ) PMID:21267068
- Unc5c (unc-5 netrin receptor C): (TS23, RNA in situ) PMID:21267068
- Unc5cl: (TS23, RNA in situ) PMID:21267068
- Upk2: (TS23, RNA in situ) PMID:21267068
- Vegfa: (TS23, RNA in situ) PMID:11472838
- Vill: (TS23, RNA in situ) PMID:21267068
- Wscd2: (TS23, RNA in situ) PMID:21267068
- Wwp2: (TS23, RNA in situ) PMID:21267068
- Zc3h18: (TS23, RNA in situ) PMID:21267068
- Zfp469: (TS23, RNA in situ) PMID:21267068
- Zfp932: (TS23, RNA in situ) PMID:21267068
- Zpld1: (TS23, RNA in situ) PMID:21267068

Identifier: EMAPA:19141
Parent terms: is a hindlimb long bone; is a lower leg bone; part of lower leg
